Organism: Homo sapiens
Source: KEA3, The Kinase Library library
Content: substrates predicted from peptide-array kinase motifs

Predicted substrates (65):
ABCF1, ABL1, AFG2B, ANXA2, ANXA4, ARAF, ARAP2, ARAP3, ARHGAP33, CD244, CDH5, CDK16, CDK17, CEACAM3, CHERP, CHN2, CKB, DCTN2, DOK3, DYRK1A, DYRK1B, ELP3, FCRL4, FHIT, FKBP6,
FLNB, GCSAM, GTF2E1, INPPL1, KLC3, LILRB2, LPP, LSM14B, LY6G6F, MKI67, MST1R, MYO1G, NKRF, PHLDB3, PLXNB1, POLR3E, PPBP, PRPF31, PTK2B, PTPRB, PTPRF, PTPRJ, RABGAP1L, RPS10, RPS10-NUDT3,
SIPA1L1, SIRT1, SLC39A3, SRCIN1, SSRP1, STING1, TNS3, TWF1, UBE2E1, UBE2E2, UBE2E3, UMPS, VAV1, VAV2, WWP2

Kinase: EPHA1 (EPH receptor A1)
